uroporphyrinogen III biosynthetic process
Pseudomonas aeruginosa PAO1, Gene Ontology annotations

The chemical reactions and pathways resulting in the formation of uroporphyrinogen III.

Identifier: GO:0006780
Synonyms: uroporphyrinogen III anabolism; uroporphyrinogen III biosynthesis; uroporphyrinogen III formation; uroporphyrinogen III synthesis
Parent terms: is a porphyrin-containing compound biosynthetic process; is a carboxylic acid biosynthetic process; is a uroporphyrinogen III metabolic process
Aspect: biological process
Evidence codes: IEA electronic annotation

Genes annotated directly (1):
- hemD (uroporphyrinogen-III synthase): involved in, IEA
